# NSC-645827

Organism: Homo sapiens
Source: DSigDB
Evidence: ChEMBL activity

Targets (1):
- MITF (melanocyte inducing transcription factor): AC50 4731.0 nM
